Curated Gene Ontology annotations of one organism
Evidence codes: IDA direct assay; ISS sequence or structural similarity

symbiont-mediated suppression of host mRNA export from nucleus (biological process, GO:0039522)
- C0MHL9 (Genome polyprotein): involved in, IDA PMID:26115166

host cell cytoplasmic vesicle membrane (cellular component, GO:0044162)
- C0MHL9: located in, ISS

Organism: Saffold virus
